cytoskeletal motor activity
Saccharomyces cerevisiae S288C, Gene Ontology annotations

Generation of force resulting in movement, for example along a microfilament or microtubule, or in torque resulting in membrane scission or rotation of a flagellum. The energy required is obtained either from the hydrolysis of a nucleoside triphosphate or by an electrochemical proton gradient (proton-motive force).

Identifier: GO:0003774
Parent terms: is a molecular_function
Child terms with annotated genes: microfilament motor activity (6); microtubule motor activity (10)
Aspect: molecular function
Evidence codes: IEA electronic annotation; IMP mutant phenotype

Genes annotated directly (2):
- DYN3 (dynein light intermediate chain): contributes to, IMP PMID:15642746
- SMY1 (Smy1p): enables, IMP PMID:9472039; IEA

Genes annotated directly: enables, IEA (8):
- CIN8 (kinesin motor protein CIN8)
- KAR3 (Kar3p)
- KIP2 (Kip2p)
- MYO1 (myosin 1)
- MYO2 (myosin 2)
- MYO3 (myosin 3)
- MYO4 (myosin 4)
- MYO5 (myosin 5)

Further genes annotated to more specific terms (7):
- DYN1 (dynein heavy chain)
- ZIP1 (Zip1p)
- KIP1 (Kip1p)
- CIK1 (Cik1p)
- PAC11 (dynein intermediate chain)
- DYN2 (dynein light chain)
- KIP3 (tubulin-dependent ATPase KIP3)
